# protein desumoylation (GO:0016926)

Organism: Mus musculus
Source: miEAA, GO Annotations indirect mature

microRNAs (36):
- mmu-miR-10a-5p
- mmu-miR-804
- mmu-miR-665-3p
- mmu-miR-669e-5p
- mmu-miR-1199-5p
- mmu-miR-3089-5p
- mmu-miR-429-3p
- mmu-miR-200b-3p
- mmu-miR-344e-3p
- mmu-miR-410-3p
- mmu-miR-431-5p
- mmu-miR-3082-5p
- mmu-miR-5106
- mmu-miR-344d-3p
- mmu-miR-15a-5p
- mmu-miR-1192
- mmu-miR-298-5p
- mmu-miR-881-3p
- mmu-miR-876-5p
- mmu-miR-1954
- mmu-miR-136-5p
- mmu-miR-495-3p
- mmu-miR-200c-3p
- mmu-miR-188-5p
- mmu-miR-1195
- mmu-miR-452-3p
- mmu-miR-669n
- mmu-miR-759
- mmu-miR-706
- mmu-miR-709
- mmu-miR-363-5p
- mmu-miR-694
- mmu-miR-10b-5p
- mmu-miR-339-5p
- mmu-miR-374c-5p
- mmu-miR-3065-5p
